Organism: Homo sapiens
Source: Enrichr library DepMap WG CRISPR Screens Broad CellLines 2019
Set type: genes whose CRISPR knockout reduces the fitness of a cancer cell line
Resource: https://depmap.org/

Genes (483):
ABCG1, ABT1, ACAD9, ADAT3, ADCY3, AHCYL1, AIP, AMD1, AMFR, ANKRD11, ANKRD35, ANKRD42, ANKS6, APC, ARF6, ARHGAP45, ARID1A, ARID2, ASNSD1, ASPM, ATF1, ATF7IP, ATG16L2, ATIC, ATMIN,
ATP1B3, ATP23, ATP6V0E1, AUP1, BIRC6, BLTP2, BSG, BTAF1, BTF3, C18orf32, C19orf25, C19orf67, C1orf21, C8orf33, CAB39, CACYBP, CAD, CAND1, CARM1, CARS2, CASC3, CBFB, CCDC30, CCDC74B, CCNC,
CD2BP2, CDCA3, CDH24, CDK5RAP2, CDK8, CDYL, CEP68, CEPT1, CERS2, CERT1, CHCHD3, CHD8, CHKA, CHTOP, CIRSR, CLDN7, CLPB, CLUH, CNIH1, CNPY2, CNTNAP3B, COA5, COG6, COG7, COP1,
COQ7, COX11, COX16, COX18, CPAMD8, CPNE6, CRACDL, CRAMP1, CRYGA, CRYGB, CSDE1, CSNK1E, CSPP1, CTU1, CYB5B, CYBRD1, CYFIP1, DAZAP1, DCAF15, DCST2, DEPDC5, DET1, DHRS4, DIDO1, DLD,
DLST, DMAC1, DMRTA2, DMXL1, DNAAF5, DNAJA1, DNAJB11, DNMT1, DOT1L, DPF2, DPH1, DPH2, DPH5, DPPA2, DPPA5, DRC12, DUOX2, DUSP22, EFR3A, EGLN2, EIF4E2, ELMOD3, ELOF1, EMSY, ENSA,
EP300, ETV3, FAM120A2P, FANCC, FBXW11, FDX1, FECH, FEM1A, FKBP1A, FKBP5, FLVCR1, FOXK1, FPGS, FTCD, FURIN, FUS, GABPB2, GADD45GIP1, GATC, GEMIN2, GET4, GGNBP2, GIGYF2, GNPNAT1, GOLGA6L6,
GPATCH8, GPX2, GTF3C3, GTSE1, GZMH, H2AC18, H2BC15, H2BC21, H3C1, H4C12, HCRTR1, HDAC1, HEATR3, HERC2, HERPUD1, HES3, HEXIM1, HLA-E, HNRNPA1, HNRNPA1L2, HNRNPCL1, HSD11B1L, HTRA2, IBTK, IFT140,
IGF1R, IL13, IL6R, IL6ST, INTS12, IPPK, IRF2, IRF4, IRS1, ITGA10, ITPA, ITPK1, JAK1, KCNK12, KCNK4, KCTD10, KDM4A, KDSR, KEAP1, KHDC1, KHDC1L, KHDC4, KHSRP, KIF27, KIFC1,
KLF7, KMT2D, KPNA2, KRT17, KRTAP10-9, KRTAP5-3, KXD1, LAMTOR1, LARP1, LCMT1, LIN54, LIPT1, LST1, LYRM2, LYSMD1, MACROH2A1, MAF1, MAP7D1, MAPK14, MARCHF5, MAST3, MBD2, MBNL1, MCRS1, MCTP1,
MECR, MED24, MEF2B, MEN1, MGA, MGAT1, MIB1, MICB, MICOS13, MICU1, MIDEAS, MINDY1, MNT, MON2, MORC2, MPV17, MRM2, MRPL1, MRPL11, MRPL23, MRPL30, MRPL37, MRPL44, MRPL51, MRPS18C,
MSRB1, MST1R, MTA2, MTCH2, MTF1, MTF2, MTG1, MTHFD1, MTRFR, MUC20, MYL6B, MYT1L, NBPF6, NCDN, NCOA5, NDUFA10, NDUFA9, NDUFB7, NDUFB9, NDUFC1, NDUFC2, NDUFS1, NDUFS8, NDUFV1, NDUFV2,
NEU2, NGRN, NIPAL2, NMNAT1, NOA1, NPIPA5, NPRL2, NRAS, NSMCE4A, NSUN4, NUFIP1, NUP37, OBSL1, ODR4, OGDH, OR10C1, OR4C16, OR5H1, OVCA2, P2RY2, PAGR1, PAICS, PAK6, PAXIP1, PBRM1,
PCED1B, PCGF1, PCGF5, PDE12, PET100, PEX6, PFAS, PFDN4, PHC2, PHF23, PIGH, PIMREG, PITRM1, PKD1, PLEKHN1, PMM2, POC1A, POLG, POLR2M, POU2AF1, PPCDC, PPME1, PRAMEF17, PRAMEF5, PRDM1,
PRKAA2, PRKAR1A, PRODH2, PROS1, PSAT1, PSMD9, PSMF1, PTAR1, PTMA, QRICH1, RAB6C, RAVER2, RBFA, RBX1, RCOR2, RETN, REX1BD, RFC1, RFFL, RFK, RFX5, RING1, RMND5A, RNF115, RNF181,
RPIA, RPL13A, RUNX1T1, SAA2, SAMD11, SCAF8, SCNM1, SCO1, SCYL1, SEPHS1, SERF2, SETD5, SFXN1, SGCE, SGPL1, SH3GL1, SHE, SLC16A5, SLC22A13, SLC25A29, SLC35G6, SLC3A2, SLC4A7, SLC71A1, SLC7A1,
SLIRP, SMARCA4, SMARCA5, SMARCC1, SMCHD1, SMPD1, SNRPA, SP2, SP5, SPATA46, SPI1, SPINT1, SPMIP3, SPOCD1, SPTSSA, SRM, STK17B, STMN1, STN1, STRA13, STX4, SUPT20H, SUPT7L, SYNCRIP, SYT15,
SYVN1, TADA1, TADA2B, TAF13, TAF1A, TAF5L, TAF6L, TCF12, TCF3, TESK1, TFAP2C, TFAP4, TFB1M, TIPRL, TLCD3B, TLE3, TMED5, TMEM167A, TMEM198, TMEM240, TMEM64, TMT1A, TNS2, TOMM70, TP53,
TRA2A, TRAPPC2L, TREML2, TRIM28, TRIM46, TRIM48, TRIM49C, TRIP4, TRMT1, TRMT10C, TRMT61A, TRNAU1AP, TSC22D2, TSTD1, TTC7A, TTLL5, TUBB4A, TUSC2, TYMS, TYW1B, UBE2G2, UBE2J1, UBE2J2, UBE2K, UBL4B,
UBR1, UCK1, UMPS, UQCC2, USH1G, USP17L5, USP19, VCPIP1, VDAC2, VPS45, VPS54, VSTM4, WARS2, WBP1L, WDR83, WDR86, WHAMM, XBP1, XPO4, YIPF5, YJEFN3, YME1L1, YTHDF2, ZBTB3, ZFP36L2,
ZFP57, ZFR, ZNF318, ZNF335, ZNF33B, ZNF460, ZNF593, ZNF839

Gene list: INA-6
